# 18398031-S1

Organism: Homo sapiens
Source: Harmonizome dataset GeneSigDB Published Gene Signatures
Set type: PubMedID
Association: gene-PubMedID associations by PubMedID of publication reporting gene signature
Measurement: association by data aggregation

Genes (9):
C1R, CASP7, EMP3, GCLC, GTF2F2, MAPK3, NNMT, PTP4A2, SSX2

Study: PMID:18398031
Link: http://genesigdb.org/genesigdb/signaturedetail.jsp?signatureId=18398031-S1
